Organism: Homo sapiens
Source: DIANA-TarBase v9

Targets supported by PAR-CLIP (162):
ABCA13, ABRAXAS2, AGFG1, AGL, AKAP1, AKT3, ANO1, APBA3, APBB2, APP, ARPC3, ATP1A1, ATP6V1D, AXL, BCL2L11, BRD2, BSG, BTAF1, C1orf210, C1orf35, CALM1, CAND1, CAV2, CCDC97, CHCHD10,
CKAP5, CLDN11, COX7B, CREBRF, CRYZ, DAXX, DCP2, DHX32, DTYMK, DYNC1H1, E2F7, EEF2, EIF4G1, EIF4G2, ELK4, ENSG00000258674, EP300, EPHB4, EXT2, FLNA, FN1, FOXK2, FURIN, G3BP1, GOLGB1,
H1-4, H4C8, HIPK2, HMGA1, HNRNPAB, HNRNPU, HSPA4, HSPH1, IGSF9, IL1B, IL6, IMMT, INHBB, IPO4, ITGB1, KANSL1, KMT2A, KMT2C, KPNA2, LDLR, LGALS3BP, M6PR, MACROH2A1, MAFF, MAP4K4,
MARCKSL1, MASP1, MAU2, MYBL2, NCAPD2, NDUFS3, NFIX, NHSL3, NMT1, NUCLEOLIN, NUDT3, NXF1, ORMDL1, OXA1L, PCLAF, PGK1, PHLDB2, PICALM, PKM, PLAGL2, PLEC, PMPCB, PPM1G, PPP1CC, PPP6R1,
PRKDC, PTPRF, PXN, RAB7A, RETSAT, RNF135, RNPS1, RTF1, RTN4, SDC4, SEMA7A, SEPTIN2, SF3B2, SH2D3A, SIK3, SLC25A40, SLC38A2, SLC43A1, SLC7A1, SOCS2, SOX4, SPTSSA, SREBF1, STAG2, STC2,
STX3, SVIL, TAF5L, TCIRG1, TFIP11, THBS1, TIMP1, TMBIM1, TMCO1, TMEM39A, TPT1, TRAM1, TTC27, TTLL4, TUBG1, UBE2E2, UBE2G1, UBE2R2, UBE2W, UBE4A, UBR4, UBR5, UFL1, USP22, USP36,
WDR20, WDR6, WDR70, YWHAZ, ZBED6, ZDHHC3, ZMYM2, ZNF121, ZNF148, ZNF704, ZNF780B, ZWINT

microRNA: hsa-miR-4709-5p
